# anemia, sickle cell; beta thalassemia; beta-thalassemia; blood coagulation disorders, inherited; sickle cell anemia; vascular diseases

Organism: Homo sapiens
Source: Harmonizome dataset GAD Gene-Disease Associations
Set type: disease
Association: gene-disease associations curated from genetic association studies
Measurement: genetic association by data aggregation from genome-wide association and other genetic association studies

disease cluster belonging to disease group hematological (Genetic Association Database)

Genes (10):
- F13A1 (coagulation factor XIII A chain)
- F5 (coagulation factor V)
- SERPINE1 (serpin family E member 1)
- APOE (apolipoprotein E)
- FGB (fibrinogen beta chain)
- ACE (angiotensin I converting enzyme)
- ITGB3 (integrin subunit beta 3)
- MTHFR (methylenetetrahydrofolate reductase)
- APOB (apolipoprotein B)
- F2 (coagulation factor II, thrombin)
